GO term: fusogenic activity
Species: Homo sapiens
Database: Gene Ontology annotations
Description: The activity of joining two lipid bilayers to form a single membrane.
Identifier: GO:0140522
Parent terms: is a molecular_function
Child terms with annotated genes: SNAP receptor activity (38); GTPase-dependent fusogenic activity (5)
Aspect: molecular function
Evidence codes: IDA direct assay; IEA electronic annotation

Genes annotated directly (4):
- VAMP8 (vesicle associated membrane protein 8): contributes to, IDA (part of vesicle fusion; part of cytotoxic T cell degranulation) PMID:28265073
- VAMP4 (vesicle associated membrane protein 4): contributes to, IEA
- SNAP23 (synaptosome associated protein 23): contributes to, IDA (part of vesicle fusion; part of cytotoxic T cell degranulation) PMID:28265073; IEA
- STX11 (syntaxin 11): contributes to, IDA (part of vesicle fusion; part of cytotoxic T cell degranulation) PMID:28265073

Further genes annotated to more specific terms (39):
- ANXA7 (annexin A7)
- ATL1 (atlastin GTPase 1)
- ATL2 (atlastin GTPase 2)
- ATL3 (atlastin GTPase 3)
- BET1 (Bet1 golgi vesicular membrane trafficking protein)
- BET1L (Bet1 golgi vesicular membrane trafficking protein like)
- BNIP1 (BCL2 interacting protein 1)
- GOSR1 (golgi SNAP receptor complex member 1)
- GOSR2 (golgi SNAP receptor complex member 2)
- OPA1 (OPA1 mitochondrial dynamin like GTPase)
- SEC22A (SEC22 homolog A, vesicle trafficking protein)
- SEC22B (SEC22 homolog B, vesicle trafficking protein)
- SNAP25 (synaptosome associated protein 25)
- SNAP29 (synaptosome associated protein 29)
- SNAP47 (synaptosome associated protein 47)
- STX10 (syntaxin 10)
- STX12 (syntaxin 12)
- STX16 (syntaxin 16)
- STX17 (syntaxin 17)
- STX18 (syntaxin 18)
- STX19 (syntaxin 19)
- STX1A (syntaxin 1A)
- STX1B (syntaxin 1B)
- STX2 (syntaxin 2)
- STX3 (syntaxin 3)
- STX4 (syntaxin 4)
- STX5 (syntaxin 5)
- STX6 (syntaxin 6)
- STX7 (syntaxin 7)
- STX8 (syntaxin 8)
- TSNARE1 (t-SNARE domain containing 1)
- USE1 (unconventional SNARE in the ER 1)
- VAMP1 (vesicle associated membrane protein 1)
- VAMP2 (vesicle associated membrane protein 2)
- VAMP3 (vesicle associated membrane protein 3)
- VAMP7 (vesicle associated membrane protein 7)
- VTI1A (vesicle transport through interaction with t-SNAREs 1A)
- VTI1B (vesicle transport through interaction with t-SNAREs 1B)
- YKT6 (YKT6 vesicular SNARE protein)
